Xanthine and guanine salvage pathway
Mus musculus, PANTHER Pathway, Enrichment Map gene sets

Identifier: P02788
Note: members projected from human orthologs

Genes (3):
Hprt1, Pnp, Gda
